GO term: nickel cation transmembrane transporter activity
Species: Homo sapiens
Database: Gene Ontology annotations
Description: Enables the transfer of nickel (Ni) cations from one side of a membrane to the other.
Identifier: GO:0015099
Parent terms: is a transition metal ion transmembrane transporter activity
Aspect: molecular function
Evidence codes: IBA biological aspect of ancestor; IDA direct assay

Genes annotated directly (1):
- SLC11A2 (solute carrier family 11 member 2): enables, IDA PMID:17109629; IBA
